Organism: Rattus norvegicus
Source: Gene Ontology annotations
Aspect: biological process
Evidence codes: IMP mutant phenotype; ISO sequence orthology

Genes annotated directly (2):
- Abcc2 (ATP binding cassette subfamily C member 2): involved in, IMP PMID:23059061
- Park7 (Parkinsonism associated deglycase): involved in, ISO

Further genes annotated to more specific terms (1):
- Slc39a8 (solute carrier family 39 member 8)

GO term: detoxification of mercury ion
Any process that reduce or remove the toxicity of mercuric ion. These include transport of mercury away from sensitive areas and to compartments or complexes whose purpose is sequestration of mercury ion and/or reduction of mercury ion (Hg[II]) to metallic mercury (Hg[0]).
Identifier: GO:0050787
Parent terms: is a detoxification of inorganic compound; part of response to mercury ion
Child terms with annotated genes: mercury ion transport (2)
